BIOCARTA_NGF_PATHWAY
Homo sapiens, MSigDB 2026.2.Hs, BioCarta pathways

Nerve growth factor pathway (NGF). Nerve growth factor (NGF) is one of a family of neurotrophins that induce the survival and proliferation of neurons. In cell culture NGF induces the formation of neurite projections and in vivo may stimulate the innervation of tissues. NGF plays a role in the repair, regeneration, and protection of neurons, and as such could serve as a therapeutic agent in neurodegenerative conditions such as Alzheimer's disease. One potential method of NGF application would be through gene therapy or through implantation of cells that have been genetically modified ex vivo. NGF has also been suggested to play a role in other physiological systems and tissues such as the immune system. NGF has two receptors, TrkA and the p75(NTR). NGF may signal its neuroprotective actions through the tyrosine kinase TrkA receptor and trigger apoptosis in some cells through the p75 receptor. High-affinity binding of NGF requires both TrkA and p75(NTR). Binding of NGF to the TrkA receptor causes activation of the receptor tyrosine kinase and downstream signaling cascades. One of the downstream signaling pathways of NGF activates phospholipase C, releasing DAG and IP3 and activating associated downstream pathways such as protein kinase C. Another NGF-activated pathway is the ras-mediated activation of the map kinase pathway. This pathway is initiated through recruitment and activation of Shc, which leads to ras activation through Grb-2 and Sos-1. The Map kinase cascade includes raf, Mek and Erk. The downstream effectors of the ras pathway include activation of fos and jun to form AP-1, activating genes through this transcription factor. Other transcription factors involved in NGF responses include Egr and CREB. The Egr family of transcription factors as well as the Mek/Erk pathway contribute to NGF-induced neurite formation. The CREB family of transcription factors are involved in NGF-induced survival of sympathetic neurons. Further understanding of NGF signaling may be applied to the modulation of NGF responses in neurodegenerative conditions.

Members (20):
MAP2K1 CSNK2A1 FOS DPM2 KLK2 RAF1 SHC1 SOS1 GRB2 PIK3CG NGF HRAS PLCG1 PIK3CA MAPK3 JUN NGFR PIK3R1 ELK1 MAPK8
